Organism: Mus musculus
Source: miEAA, NPInter mature

microRNAs (54):
mmu-miR-101a-3p mmu-miR-101b-3p mmu-miR-10a-3p mmu-miR-128-3p mmu-miR-130a-3p mmu-miR-130b-3p mmu-miR-130c mmu-miR-132-3p mmu-miR-144-3p mmu-miR-148a-3p mmu-miR-148b-3p mmu-miR-152-3p mmu-miR-16-1-3p mmu-miR-181a-5p mmu-miR-181b-5p mmu-miR-181c-5p mmu-miR-181d-5p mmu-miR-1948-3p mmu-miR-1951 mmu-miR-196a-2-3p mmu-miR-19a-3p mmu-miR-19b-3p mmu-miR-212-3p mmu-miR-218-1-3p mmu-miR-27a-3p
mmu-miR-27b-3p mmu-miR-291b-3p mmu-miR-301a-3p mmu-miR-301b-3p mmu-miR-30a-3p mmu-miR-30b-3p mmu-miR-30c-2-3p mmu-miR-30d-5p mmu-miR-30e-3p mmu-miR-330-3p mmu-miR-338-3p mmu-miR-382-3p mmu-miR-384-3p mmu-miR-493-3p mmu-miR-501-3p mmu-miR-543-3p mmu-miR-6240 mmu-miR-6341 mmu-miR-6389 mmu-miR-6539 mmu-miR-669m-3p mmu-miR-673-3p mmu-miR-674-3p mmu-miR-682 mmu-miR-684
mmu-miR-704 mmu-miR-713 mmu-miR-721 mmu-miR-883b-3p

microRNA set: Zfp800
